Hydroflumethiazide
Homo sapiens, Harmonizome dataset DrugBank Drug Targets

Link: http://www.drugbank.ca/drugs/DB00774
Set type: drug
Association: protein-drug associations by manual literature curation
Measurement: association by literature curation

Genes (8):
CA9, KCNMA1, CA2, CA12, CA1, SLC12A1, ATP1A1, CA4
